Factor: SIRT6 (sirtuin 6) (part 5 of 7)
Species: Homo sapiens
Database: GTRD 20.06
Method: at least one ChIP-seq meta-cluster of the factor in the promoter, -1000 to +100 bp from the transcription start site

Bound genes, continued:
DNASE1L2, SDHAP2, CDC42EP4, AC006511.4, EXOC3L4, ATF7-NPFF, OVOL1, CACNA1G, MIR762HG, UBE2Q2P7, HTR7, FAM24B, ALDH5A1, GIPC1, PSMA6, NBPF1, LOC101927609, PRDM6, HUS1, KCNT1, TBCC, REM1, NLGN2, MAP1B, TTC14-DT,
ENSG00000279960, FANCD2OS, ENSG00000235994, CCT2, KRT18P58, AIM2, GGACT, PSTK, ITGAV, ZMAT3, OTULIN, RASA2, RET, LAP3, UNC93B1, FNDC11, TIMELESS, IFT80, TSEN15, AASDHPPT, ENSG00000226553, LINC00941, GK, ENSG00000279691, ZNF532,
TLCD3B, FBXO25, ZNF879, MRPL18, IRS1, SRSF2, VDAC1, RCAN2-DT, PNKP, CFAP36, CAPS, DHRS7, ENSG00000231584, FAM217B, ADCY3, ERCC6L2-AS1, CLN3, ENSG00000206120, ACSM2B, AC108865.1, NECTIN3, HR, PTPN7, CCNB2, RNA5SP283,
COL19A1, TMEM214, GSTM2, ENSG00000258935, TWSG1, MED15P9, GDF9, TTC9, MAP3K20-AS1, MYEF2, TRRAP, CEROX1, RN7SL672P, HSPA12B, SETBP1-DT, TMEM125, ICAM3, RASA3, CIAO2AP1, PSME3IP1, RPLP1, ENSG00000267191, ZNF516-AS1, C1QBP, CXCL16,
RPAP2, FTSJ3, DCANP1, BLTP2, LINC02377, TRMT9B, TRIM39, ESD, TBX1, HOXB3, CIMIP1, MIR5684, CCDC136, ENSG00000256925, ADRA1B, ENSG00000224323, MIAT, ZNF254, SNX29, C1orf21-DT, NCR3LG1, TES, CRNKL1, DOCK2, NT5DC4,
ZNF511-PRAP1, CCDC137P1, SFTPC, ARL8A, SLC25A24, ENSG00000283535, GDF10, CBX1, PGAM2, FBXW2, ANAPC5, ENSG00000254842, AC034102.6, AC019254.1, ENSG00000279767, WDR18, AC012409.3, COX8A, ZC3H12A, RAB6B, PARM1, TP53TG1, LRBA, HIPK1, ENSG00000237586,
LBX2, BRD8, ENSG00000279536, MIR3187, PRSS2, GSK3B, CRISP3, ENSG00000266373, GCLM, PWWP2A, PCYT1A, TIMM8A, SDHAP1, ENSG00000215105, GPR35, EPPK1, LOC101928295, ENSG00000271192, MLST8, SPATC1L, AC104116.1, MIR4515, RGS8, FAM133B, ENSG00000218672,
ZNF43, AC001226.1, ENSG00000283256, AC022144.1, PBRM1, HERC5, ENSG00000268784, ZNF738, GK3, SGTB, ENSG00000267799, POGLUT1, SEC24D, PPFIA4, RAB20, POP7, SRPK1, AKAP2, DFFA, CCDC91, ZNF485, GGA2, ZSCAN31, SKI, THAP12,
ENSG00000271707, TUBA1B, POLR2C, ENSG00000230658, CDC34, RDM1P5, AC010913.1, FERMT3, COMMD4, ZNF396, GRB14, E2F3, PRKRA, LGALS4, LINC02125, RNF144A, ENSG00000266364, AP000936.1, ELAPOR1, LOC105377253, MAP3K7, AC010504.1, ENSG00000229211, ENSG00000230731, SNX30,
EEF1AKMT2, ASPDH, RPS7, MED13L, RABL3, CHGA, SPACA9, WDR25, RCCD1, COL17A1, FASTKD4, PLRG1, NRDE2, AL138966.2, SCARNA18B, AC079447.1, ELOC, NCDN, AQP10, KLF3, IDE, ENSG00000230021, LINC01554, CREBL2, KPNA2,
CRPPA, KIF1C, VPS54, AC118553.1, DGAT2, PIGW, ENSG00000214796, RPL10P2, ENSG00000259404, CYB5A, ANKRD13A, ZNF419, UFD1, ENSG00000254481, NME6, PDE3A, CCDC28A, OTUD5, TUBB4BP1, OBP2B, TMEM200C, EXOG, CDYL, ALG5, AC243585.2,
ABAT, ABHD18, ENSG00000265342, CTTNBP2NL, ENSG00000244060, CEP162, FAM227A, LOC105370921, NPHP3-AS1, PSMD7, GSDMA, GRM8, AC009309.1, FMNL2, ZNF892, HOXD11, ENSG00000186184, AL136376.1, AC004918.4, NAA38, EPC1-AS1, PARP8, ENSG00000214546, CIMIP6, FUT9,
ME1, AC010761.2, SEPTIN6, ENSG00000268869, MBNL1, DCTPP1, ENSG00000272104, TMEM69, IFI27L2, ZP3, TMEM250, SHBG, LIN7A, IL17RA, DGCR10, MYO6, SH2B1, CRYBB2P1, AL360182.2, ENSG00000279772, TRIM16L, SREK1IP1, CDKAL1, TMEM87A, ARHGAP45,
GDA, CZIB-DT, WDR74, DENND6A, AC004771.3, FEZ2, HACL1, C1QTNF12, LINC02226, RPPH1, LINC01285, PRKAR1A, TPTE, BNIP3P45, RNU4-86P, ENSG00000233547, ENSG00000253695, FAT1, IRF3, MSANTD2, ENSG00000216360, TEX29, DNM1, TEX35, RANBP2,
LINC01229, MAP3K3, DPP6, SETDB2, ENSG00000186854, MIR563, MTA1, ENSG00000111671, APPBP2, KDM4D, ENSG00000256717, ANXA2R, AL031651.2, ENSG00000167807, GMPR2, TMEM200B, ENSG00000231467, ENSG00000249669, EPB41L4A-DT, TMEM220-AS1, ZNF71, LBH, TK1, LRRC20, SF3B6,
MT-RNR2, METAP1, SEC23A, DGCR5-1, SLCO4A1, FCGRT, KRT8P11, SSBP3, IRAG1-AS1, INPP4A, ADPRS, ENSG00000261439, DLEU2, AL139412.1, SFTA2, RGL2, REST, TSPAN17, RAB11FIP4, ENSG00000253961, DHFR, AC005785.1, RGS7, EXOC5, NUDT18,
NRP2, ACSL5, WASL, ENSG00000223920, OR5B10P, ARL6IP6, RN7SL101P, LOC124900291, WDR45, LCA5, IFT140, AL138885.2, IST1, ENSG00000204860, ENSG00000283659, LRCH4, TCP11, C8orf48, KLHL35, RPS6KL1, TOP2B, JMJD4P1, CABP1-DT, ENSG00000248682, NNAT,
LYN, ANKRD13B, NIPBL, ENSG00000270610, UTP14A, CIDEB, H2BC10, SERF2, ENSG00000233806, NARF-AS2, CXorf38, AC007950.2, SPR, ARFGEF1, DHRS12, CDR2L, CRIP1, AHSA2P, TBC1D9, TP53I13, HACL2, TMEM74, ZMIZ1, IFT70A, ZNF600,
WNK1, STEAP2, PCTP, SLC12A4, ENSG00000218676, STRN3, MIR1205, CHD7, RPL3, ENSG00000260549, EP300, RARS1, GSR, ZNF699, ENSG00000237004, GALNT7, ENSG00000274874, FAM194C, ENSG00000283332, NPIPB2, AC100843.1, ZNF730, AGBL3, ENSG00000282840, MAB21L4,
ANKRD16, HCG27, NAA25, ACTL7A, LRRC57, GJD3, JMY, LRRC15, HCG11, GRAP2, AC093607.1, HGH1, ZNF544, ECEL1, GRM6, NTNG2, CASP6, C1QTNF4, ENSG00000279877, DYNLL2-DT, LINC01844, H2BC26, NPW, PLD6, GATD1,
ZNF621, KCNK2, TOM1, TNFRSF14, MMEL1-AS1, MIR548K, ENSG00000276805, YAE1, ANKRD20A8P, RNF214, TMEM134, CT66, ZFAS1, CFAP96, ENSG00000251066, WDR17, HLA-DMA, HPS6, TTI1, PPP1R1A, ELOVL4, PZP, NIBAN3, NAT2, GRTP1-AS1,
VAMP5, ARL5AP3, MIGA2, MAPT, MIR99B, TP53TG5, RNF138, CEP72, ATAT1, AC138932.2, ENSG00000229849, MANEAL, SLC2A9, ENSG00000272438, XPO1, ASF1B, BTNL9, BCAP29, SLC5A6, DHX29, UBE2D3, SHLD2, SIM2, USP6NL, MTF2,
GFUS, ENSG00000273595, ENSG00000267005, F2R, PRIMA1, HAND2, SLC44A2, MOXD1, VPS13A, ENSG00000273249, GPR161, ENSG00000283151, PASK, BGLAP, ENSG00000267113, MTX2, GLI3, AC108693.2, EVL, DNAI1, ENSG00000279369, SLC38A2-AS1, MMD2, AC022884.1, ARHGAP31,
BACE2, TEX261, ABCC8, DDX11, ACVR2B-AS1, MITF, COL4A4, ENSG00000257520, AL357936.1, CHD4, ZEB2, SLC22A4, ANKRD17, PPT1, MRPS30-DT, GABPA, B4GALNT2, MSH6, ENSG00000236153, MSI2, RASAL2-AS1, GEM, ENSG00000241532, HOXD9, MAN2C1,
HEBP1, ENSG00000131152, RPRD1B, LPGAT1, MIR1915HG, SLC60A2, NDUFS6, MTTP, ANKRD6, ENSG00000269961, ENSG00000271581, H2AC16, ENSG00000259098, ENSG00000250938, SLC38A2, SYDE2, ZHX2, AL121885.1, LARS1, PRODHLP, MEIOB, EMX1, MB21D2, NPAT, ADGRA2,
ENSG00000256969, ENSG00000260347, MEPCE, LOC105372295, AC003101.2, ACO2, ENSG00000224713, LRRN1, ENSG00000266929, DR1, ZNF678, ENSG00000256073, GNA15-DT, HERPUD2, NOP14, COPG1, SSR4P1, FARS2-AS2, AL160411.1, IFT88, ALG12, H3-3B, LOC105372705, RPL21P124, ENSG00000273341,
STMP1, TLE3, SMAD1, BICRA-AS2, FOSB, NDUFA11, AC073842.2, ULK1, STXBP1, INSYN1, ENSG00000232791, HMMR, TMEM183A, PLEKHB2, SNX33, GOLGA1, SMS, XTBD1, ENSG00000213025, MIR3913-1, KRTAP5-AS1, KDM5A, SNORA7A, LINC01750, CLDN19,
AL732314.4, EEF1D, NCOR1, ENSG00000248685, AP000640.1, AL136309.4, PSG11, LINC02652, RIMS3, ACTG1, CDC26, COL11A1, PLEKHF1, LOC100421343, ENSG00000274915, CPM, TMEM258, LINC00937, CMTM3, SOCS1, DUOXA1, NKAIN2, ENSG00000181135, SFI1, PARP10,
AK4, DNAJB9, WIPF2, ZFHX2, SSR1, H2AZ1, LINC03235, FBXL14, TMEM45A, SPDL1, ENSG00000231933, FRG1FP, NLN, ENSG00000259348, DLGAP4, UIMC1, EIF4H, TULP2, ENSG00000267713, PLCB4, CSRP1, RFTN2, EBAG9, SMG5, REXO2,
PBX4, ZKSCAN1, SEMA4A, HEIH, MEIS3, ATAD2, ATXN2-AS, AC068025.1, EPHB4, ENSG00000273270, LCK, ENSG00000256566, CAND1, SLC7A7, RN7SL391P, TMEM80, CTDSP2, LINC00652, TAL1, ZBTB16, SAP130, SRCAP, ZNF77, PCSK6-AS1, ENSG00000230695,
NDUFB10P2, LINC02901, ATP5MF-PTCD1, AHNAK2, ZMYND12, IBA57, VASH1, HNRNPLL, RPS25, CLDN7, BAAT, LARGE1, ENSG00000205794, TAAR8, SLCO4C1, ENSG00000237118, KRT18P55, DNAJC17, RPL12P12, STAG3L4, SNORD59A, RPA3, MAIP1, MAPT-IT1, PTOV1-AS1,
SDHAP4, HDAC11, ENSG00000231188, AC084125.4, NFKBIA, TMEM184B, FOXP1, NADK, HIST1H3C, HPF1, C16orf46, MANF, HSF4, AC087477.3, DRD4, ANKMY2, ENSG00000231184, ZNF722, SNORD3J, FAM133A, CALCOCO1, FBXO44, MIR7976, ITGA4, RHBDD3,
TLCD4, CLDN9, ENSG00000215146, MIR3186, PTPMT1, ZFP30, AC008734.2, GLCCI1, SH2B2, HSD52, TTC1, RRAS, AC069148.1, ENSG00000275630, TTC14, KCNA4, ENSG00000254762, ENSG00000276675, AC004263.1, RASGEF1A, MIR6726, CFLAR-AS1, ZNF764, SECISBP2L, PHF8,
MAMSTR, SLC22A7, GABRA5, ECI1, PAXIP1, TSPOAP1-AS1, ARHGEF25, ENSG00000277013, CASC2, ENHO, ERLIN2, PEMT, ACTG1P25, TXNDC11, TJP1, ENSG00000232022, SLC9A2, ENSG00000279161, EFCC1, ZNF460, PPP2R2B, TMX3, TMEM106C, RABL6, ENSG00000282278,
TRNAU1AP, SYT8, RNA5SP22, AC044849.1, ENSG00000223791, SEZ6L2, CCT6P3, ENSG00000274167, CBX3P10, LDHB, DES, ZNF821, AC015574.1, DAGLB, PDLIM5, LOC107984918, PROCA1, MAP2K2, WDR45B, SNORA50C, ENPP3, SEC13, SLC2A4, AC009248.2, PHKG2,
CEACAM3, AC010551.2, BARHL2, PGLS-DT, DEUP1, AL390835.1, LOC124900354, MTLN, CASC3, LSM5, MME, ENSG00000283515, NMNAT1, SLC4A1, AP4E1, PEG10, MRPS11, PCDH10-DT, ARPC1B, ENSG00000250106, AL512604.3, QRICH2, PEAK3, HPCA, HMGA1,
WWP1, HIGD2A, CDC25A, MIPEPP3, MIR6747, DOK3, GNAZ, RAF1, ANKRD42, NEK7, ENSG00000273800, CPSF4, MESD, STIM1-AS1, PHF20L1, C9orf85, ASGR1, VESTAR, HSP90AB1, GOLIM4, GALNS, LINC01647, SEC23IP, SLC45A4, IFNAR1,
DDIT3, RPL17, DAZAP2, KDM8, SPRTN, FBXO17, TMEM121, RIIAD1, NARF, ENSG00000228709, ENSG00000258968, TBL1X, ENSG00000268797, NUP155, ENSG00000267360, TCEA1, FGFR1, PTGER4, POMT2, ENSG00000203647, NECTIN1, MIR1284, JMJD6, KIF3C, ANKRD28,
SMYD2, CRTC3-AS1, AC020910.5, SNCA-AS1, ZNF408, WDR91, LOC105370941, CPLX1, SNRPD1, RAMP2-AS1, PON3, BAG1, HOXB2, AC011479.3, DOK1, NPHP4, LOXHD1, NDUFA3, NOP53, TMX2-CTNND1, CCNB1IP1, MPO, COQ10A, FMNL3, LARP4,
LBX2-AS1, SPEF1, ENSG00000269968, AL590235.1, BEND5, BRAP, STX10, TEX10, ZCCHC8, CLTB, SUCLA2-AS1, CYP2A7P1, GLB1L3, MEST, MIR6815, ENSG00000119812, SATB2-AS1, ITGA11, CBFB, SYNJ2, MDC1, UBA2, CYP1B1-AS1, ADGRG3, NRG2,
PRKCZ-AS1, STOML1, MIR4304, ENSG00000277142, SOX21-AS1, HUNK, HPRT1, AL050338.1, KCNH2, ABI3BP, ENSG00000224505, AC096649.1, CLN6, ENSG00000224771, ENSG00000215158, TEAD1, PLA2G12A, UBXN2A, CEP131, AL162386.2, DECR1, CACNA1A, PPP1R35, ENSG00000239112, TRIM25,
KIAA1549, SLC25A20, ACTN1, NET1, FHL1P1, LARGE1-AS1, HCCS, PRSS51, PKDCC, ENSG00000272556, TMEM147-AS1, AC024575.1, HACD3, FBXO10, S100A7, AL022328.1, RPL3P8, ENSG00000251108, ZNF354A, SLC7A5, GSDMB, AC068724.1, CIMAP1B, ENTREP3, ENSG00000228327,
PGBD2, AC009336.1, MFSD12, BCAR3, PCDH7, DENND4A, MT-TK, ENSG00000254348, ALDH9A1, LOC100129589, SLC25A33, CREBRF, ENSG00000227540, TF, TTC39C, FKBP1C, SLIT3, NPM3, MDK, NANP, USP3, DTX3L, AC008525.2, HMGXB3, AC009041.4,
LOC124905068, SNHG32, PLCG1, ENSG00000211682, NCK1-DT, LOC100420845, SLC29A1, ARHGAP10, DHX32, TPRA1, RPS20, ZNF649-AS1, ADPGK, PHKB, C1orf167, LOXL3, TRMT13, SPX, PLIN3, HADHA, GPC5, DBNL, ZMIZ2, RAE1, ZNF484,
ENSG00000250343, JPX, OSTCP1, PRELID3A, CYP2T1P, ENSG00000254966, RAD52, SLC66A2P2, PARK7, GCNT4, TAF7, TMUB1, SAMD15, SNORD2, HSPB8, SSH1, SERPINI2, PDZRN3, GRB10, MIB2, EOGT, ZER1, ZNF280B, ZNF33B, FMNL1,
TSPEAR-AS1, AL671710.1, ENSG00000146521, HDGF, PNMA2, IFI30, ENSG00000249141, TOLLIP, METTL18, MIR6790, ENSG00000279939, XPO4, BRPF3, ENSG00000237980, PRPF6, ENSG00000271784, ATRNL1, DOP1B, RXFP1, WNT5B, HMGB3, TCF19, ZNF655, CCDC50, MCUB,
MIR1915, ENSG00000274356, WDR4, MCL1, LOC105372558, SLC30A5, MIR4733HG, ENSG00000267490, LIFR-AS1, TRIM28, CFB, ACTN2, ZNF516, PSAP, TMEM151A, UBE2M, ENSG00000220666, GLUL, POP1, ZXDC, DCAF13, ENSG00000188185, IL17RC, RN7SK, KHDRBS3,
TMEM167A, ENSG00000219088, KIAA0930, RRM2, BIN2, SLC22A25, KLHL5, CCN1, TMEM150B, EFHB, RBKS, RPS11, PTPN2, LOC345471, LOC101927572, TMEM54, RPL36AL, RDXP1, FXYD7, GRIN2B, FDXACB1, TMPRSS5, ENSG00000265099, STXBP5L, AMZ1,
PTGES3L-AARSD1, CAPS2, ENSG00000231793, ANKRD12, RASL12, PMM1, RAD54L2P1, ENSG00000235050, LOC100287808, UBE2L5, TDRD9, RAB8A, ELOVL1, TMEM176B, HM13-IT1, LOC124901355, MLXIP, PHF13, UBE2J1, POLE4, LOC124901449, GALNT4, PATL1-DT, DPY19L1, SRM,
FDX2, MACROH2A1, PROKR1, PEAK1, ACYP1, CTXN1, ENSG00000238290, NREP, ENSG00000204060, AC027682.3, ISY1, AKAP19, LOC124904137, ENSG00000280717, GABRP, EIF4EBP2, ENSG00000247199, ENSG00000256837, PIK3CA-DT, PTPRS, ADGRE5, GPR19, C1QL3, AC091045.1, PVALB,
ENSG00000224666, CDT1, LMOD2, ATP5MGL, AL008635.1, PCGF2, AAMDC, MESP2, AC023794.6, CD276, COBL, EEF1A1P23, MRGPRF-AS1, TMEM51-AS2, EGFL8, ENSG00000215478, SCAP, ENSG00000254013, CAMTA1, AC116021.1, VENTX, SPINT1-AS1, LOC101928782, DPP10, PAPLN,
ENSG00000260170, SRCAP-AS1, ENSG00000279628, PHB2, AC090907.1, PAFAH1B3, TULP3, NAA16, SIRT1, MT-TN, TMEM25, RPS27AP1, ENSG00000267532, TARID, STAT5B, RTEL1, MIR3180-5, MDN1, ENSG00000267436, ENSG00000270469, ZC3H7B, ENSG00000271606, ADAMTSL4-AS2, TESC, UBE2V2,
AC084018.2, COQ5, SALL3, HOXA13, NAPG, CYB5D1, RNF128, CCDC146, MARF1, ATF7, AVEN, CYP4B1, ENSG00000280325, SOX17, SMKR1, SMIM14, ENSG00000230104, SF3B5, IL23R, ENSG00000224366, ENSG00000216966, ANKRD31, ENSG00000262879, IZUMO1, PTAR1,
PCDHA10, ENSG00000274760, ZNF469, AP3B1, ENSG00000283277, DHRS13, HTATSF1, AP001043.1, PARP14, SOX9-AS1, BORCS8, EPSTI1, GIPC3, RHBDL3, LIMS1, DAAM1, ZNF207, RRAGD, USP36, GCFC2, MAST3, BMPR1AP1, NUP210P1, RNF19B, MED9,
RANBP10, RNU6-1313P, ABHD14A, ENSG00000226942, NRF1, PARP11, GUCD1, ORAI2, ENSG00000281620, FNTB, MTHFSD, POC5, PURB, ENSG00000234647, EIF4G3, ARHGAP44, SPTBN2, TMEM116, ENSG00000213160, DNAAF9, CAMK2B, H3C9P, PBLD, MIR4521, NUMBL,
ZNF48, ATP1A1, OCRL, TOR1AIP1, STIM1, MUC6, KCNK13, RYR3-DT, VIM, ENSG00000280344, SPRY4, AP000911.1, CACNB2, ZNF778, XPO7, ENSG00000259205, AC120498.2, ENSG00000276991, P2RY11, MACO1, RHBDD2, ACBD4, MIR6759, ENSG00000229715, GALK1,
FHL1, LGALS3, TNFRSF10A-DT, TROAP, ENSG00000259239, ADAMTSL2, JRK, RAMACL, TRBV23-1, CRLF3, MIR6775, PIGV, ADAM29, GPD1L, ENSG00000279431, MIR141, SVIL, CPED1, CSPG4, CDH24, KCTD9, PDCD2P1, ENSG00000223473, RIPOR2, MISP,
AC006504.7, YOD1, GOSR2, ENSG00000269054, PEF1, ELL3, RPL5P24, ENSG00000231566, TMED3, CCNG1, ISOC1, CLCN3, MIR544B, IQCB1, AC106782.5, ATXN10, EP400P1, LINC00945, ENSG00000224032, FIGLA, ANAPC13, ALG1, ANAPC7, SNX16, PIEZO1,
LINC01776, BYSL, DHX36, PIKFYVE, EIF3G, NOXO1, ENSG00000267121, CORO6, FLT4, ENSG00000219392, AP003068.1, AC007620.3, CHPF2, ENSG00000225234, AGBL1, ENSG00000175841, ETFDH, MTCL1, FEZF1-AS1, SNUPN, LLGL1, PIGT, ZDHHC13, KLHL10, AL050402.1,
ENSG00000156273, SDK1, SLC1A2, FAM86KP, AMZ2P1, ENSG00000278638, SPOCK2, MAF1, ENSG00000281112, NAA50P2, CHD3, SCD5, C9orf163, AL078604.2, ENSG00000132204, ENSG00000267640, WT1-AS, TBR1, RPL30P1, RNU6ATAC2P, FCHO2, FAM193B, ZMYND15, MRFAP1L1, PCCB,
GTPBP3, QDPR, ADAMTS8, NPFFR1, ENSG00000229081, ENSG00000259650, ARHGAP42, LRRC4B, LOC101927793, MIEN1, THAP8, AC005618.2, EIF5A, CYB561D2, ACTR3C, ENSG00000249240, ZNF253, LRRK1, OSBPL1A, PEX11B, ENSG00000236834, FLT1, ATP6V0E2-AS1, HSD17B1-AS1, PTGES3L,
HEXB, PHTF1, SCARA3, ITPA, ICAM4-AS1, KIAA2012-AS1, GRTP1, SYBU, GPR132, MKLN1, ENSG00000225018, CARM1, GASK1A, SLC34A3, ZBED8, LOC107984851, MRPL52, RIPPLY2, AC106028.2, POFUT3, PCMT1, OXSR1, CFAP184, MCM10, PDCL2,
TMEM171, DDX41, KCNMA1, GABRE, SYNGR4, CTNND2, LRRC34, OR4C10P, SH3BP5L, SPSB3, RETREG3, RBM44, LRP2, ADAD1, ELMOD3, MRPL1, AC009403.2, BMPER, RPN1, SLC25A16, USPL1, BMS1, NEIL3, CLSTN3, ASNS,
ADAMTS14, NAT16, MAPK8, BOD1L1, MIR4425, PCMTD1, CCNC, CLBA1, RNU7-30P, SRFBP1, NOD1, LMNTD2-AS1, SINHCAF, VAPA, SPCS1, CNNM3, CCDC87, BCAR1, NEUROD1, CAMK2D, ENSG00000280138, WDR47, TMEM209, USP53, MIR4482,
LINC00237, DSCC1, TMUB2, SNAI1, HES4, AC015712.1, SPATA6, BZW1, EIF3J, PPP1R13B, KCNN4, RARA, PFKP, AL035415.1, RIMS4, GK5, RPA2, SHE, FAM111A-DT, MEF2A, TMPRSS12, SKIC2, WDR12, AL357078.1, ABHD14A-ACY1,
WDR11, ZNF282, LOC124905069, BRI3BP, ENSG00000273537, SNX31, ATG13, ENSG00000277460, DYRK1B, UBE4B, TVP23C, CNOT4, ENSG00000258325, MALAT1, ABHD5, ENSG00000261832, ENSG00000188280, UPK3B, AL121672.3, GOT1L1, AQP11, ENSG00000280040, TSPAN15, LSM8, MPP1,
AGRN, AKR1A1, ENSG00000259555, ENSG00000266718, TMX2, CKAP2L, YBX1, ADARB2, DMTN, PPP1R26, TNS2, RBPJ, MT-TE, SEPHS1, KNDC1, RPS2P37, GUF1, PCK2, KLHL42, TBC1D2, SV2B, SNHG29, EXOSC7, MOB1B, ACY1,
AC021483.1, HPS5, AL353604.1, TRDMT1, MAP2K3, F7, CHIT1, NRBP2, ZIC4, C8orf44, AC008669.1, FGF1, CAPN12, RAMP2, GSC2, COL4A1, INSYN2A, ITGB1-DT, NAAA, PRDM15, MIR4729, PDPK1, IGHV7-56, ENSG00000231170, BRF1,
AEBP1, LRRFIP2, RAVER2, ENSG00000234323, SERPINB6, ANKH, RHOD, MRPL14, METRN, NIPA2, SMNDC1, NOX5, LRGUK, DNAJB12, AL138831.1, ZSWIM8-AS1, AC021016.3, HDAC4, CCDC32, SNX32, ZNF398, ENSG00000197744, AC007283.1, NR2F6, CKLF-CMTM1,
NEU4, ARHGAP35, PHF12, ENSG00000236567, RFC5, USP3-AS1, PTPN11, STK11IP, CALHM6, SULT1A1, BZW1-AS1, PMS1, FRMD6, ZNHIT1, MIR3196, UBAP2L, DAGLA, CKLF, AC018553.1, AC003681.1, RNF217, BAIAP2, NUP88, TRAJ28, ARHGAP31-AS1,
MRPS18A, ENSG00000242771, CYP26B1, MGAT4B, PNPLA8, ARHGAP33, AC007566.1, POLR3K, BPTF, SUGP1, CNNM4, TPRN, AC005597.1, SLC7A4, SNAPC2, SULT2B1, FADS1, SPG11, B3GNT2, RNU6-664P, AC009118.2, WNT11, FAM181B, ITCH, ALKBH7,
MAPK14, ZNF252P-AS1, GNAO1, LINC00311, ZCWPW1, ENSG00000253364, SRSF3, PHF11, CENPL, SPRED3, CMTR2, PTPRO, AC024560.1, ENSA, COLCA1, GRAMD2B, TPMT, MTCL2, RAB5A, MIR6807, ZFR, MDFIC, AC007656.2, ACAD9, ARX,
SNRPA1, CROCCP1, PLK4, RN7SKP160, MT-TW, OSGIN2, STAG2, ENSG00000236773, AP1S2, IL13RA1, ABCA13, ZNF135, MYO3A, KLK1, TCEANC, SEC61A2, NAA20, MIR4500HG, RAB42, EXOC1, CCDC43, ENSG00000250306, FHIP2B, NUP58, BFSP1,
TIAL1, MYL6, URAHP, RNA5SP298, NUCB1-AS1, ALDH6A1, TRIM56, CHTF8, REX1BD, C2orf76, KLF2-DT, ENSG00000261197, LZTR1, ABLIM2, CEMP1, HDIP1, ENSG00000236900, KLK6, ENSG00000262950, ENSG00000250979, COPB2, SNORD35A, KCNIP4, GRK3, RPS13P8,
CAPN10, PDCD1, CD6, KRT18, B4GALT3, DUSP15, IDH3A, POLG-DT, TAX1BP3, USP30, DEPDC5, USP43, L3MBTL4-AS1, TIGD4, SBNO2, LOC101928748, TENT4A, GRAMD4P8, FBXL19-AS1, WDR5, PADI2, VRK2, ATP5MC3, POLM, LGALS12,
SHKBP1, ZNF436-AS1, ENSG00000240761, ENSG00000241721, TMEM216, SLC39A10, RNU6-519P, GPR85, PLCXD2, ZNF843, TRIB1, ENSG00000273184, BRD2, ZNF169, RPL39, FGF11, DSP, CRYZL1, ENSG00000277577, USP49, FBXO42, PSME4, SNAP29, ESPN, ASB7,
ZNF276-AS1, PTPN3, PTPRCAP, MMP2, LINC02054, TSPAN9, MEA1, RNF185, STX17, SMPD4, ENSG00000254286, PRKCSH, RNU6-793P, SYT7, P2RX6, ENSG00000260572, ENSG00000229505, SNORD49A, ENSG00000259867, NIT2, COPS7B, VWA8-AS1, AC007491.1, FIG4, ENSG00000235501,
CCDC88C, AC017104.1, FADD, HK2, NPC1, ENSG00000237227, FOXJ2, TNFAIP2, ACKR2, AC027644.3, OSBPL9, ELF2, ENSG00000250105, PSMD4, KRT25, MIR596, ENSG00000223646, SNORD18C, AC074044.1, REEP1, CDH1, CACNG2, ACE, NUDT5, MYO10,
CALCR, ENSG00000273154, FGF18, CNOT11, SEMA4D, CRELD2, FSTL1, CEACAM1, PTDSS2, MED7, CYP2F1, TSPAN5, COMMD10, DOCK10, FGFR1OP2, MSL1, PNMA8A, ZSCAN20, SYNGR1, ZNF25, ENSG00000255581, ING5, MINCR, AC020978.4, PMS2P3,
SNCB, AC012317.1, KCTD12, ERRFI1, FLOT1, CCNF, COMMD8, TAPT1-AS1, MMACHC, MT-CO1, RAB2B, CNOT10, AK6, PPCS, SLC25A12, RAB33A, PLAAT5, ENSG00000259755, SP5, DIDO1, ANTKMT, AL356441.1, RRM2B, HOXA11-AS, DBF4,
GATA3-AS1, MTMR12, GDI1, MBOAT2, CLIC6, BTF3L4, LBHD1, AC114271.1, ENSG00000251215, CCNI, DCTN5, THTPA, AC126175.2, LTA4H, ZNF624, SCGN, ZNF175, AFAP1L2, IMPA2, RPS10-NUDT3, ENSG00000250760, MIR200C, AC011498.1, AL109837.2, TCF3,
LRR1, ENSG00000259923, ZNF527, AL445237.1, FAM86B1, MYO18A, SPPL2A, NTN3, ABHD10, KPNA6, OLFM1, SGSM3, ENSG00000279296, AC015819.1, RIC8A, CCM2L, RNU1-54P, ENSG00000271991, CCNYL7, CNOT12, CDH7, GSPT1, SPATA6L, MCRS1, UBN1,
RN7SL782P, ENSG00000258128, ILDR2, ZNF263, AL596247.1, RNU6-531P, ENSG00000176232, BIN1, UBXN4, AC003102.1, UMAD1, GTF3C4, KRT18P12, PKMYT1, GJC1, ENSG00000272524, DHRS1, SCRN1, PCCA, LOC124904498, AC092813.1, PPP1CB, MRC2, HEG1, ACOT11,
MIR324, IL20RA, MIR4728, TMA16, IREB2, CAMKK2, RNF4, MGST3, ENSG00000272931, AC012306.2, ADGRA3P1, CD164, PRLHR, FBXO11, HSPE1P28, CD177, ZNF786, DRAP1, ENSG00000259397, CYP1B1, SLC25A43, ZDHHC2, TC2N, NDUFB3, LSG1,
SUCO, KATNBL1, ENSG00000253669, AFG3L1P, TIPIN, MUC3A, NMT1, HAPSTR2, AMD1, AC008592.4, B3GAT3, TMEM30A-DT, CCM2, CASTOR3P, TRMO, MED12, MSANTD4, MAN2A2, CTRC, ANKMY1, CCDC112, FAIM2, AC010336.3, MBOAT1, FAM184A,
DMPK, PSEN1, ENSG00000271086, MUC1, CCHCR1, ENSG00000279886, THYN1, DLX3, AC048341.2, ZNF747, GPLD1, WDCP, ACTR6, CCT8, KLF13, LETR1, GARS1, STK11, AC104123.1, RBM26-AS1, B3GALT9, GSC, ENSG00000260874, ENSG00000279625, PDE8A,
FOXK1, CPA1, NSMCE1, TPP2, PROK1, ASB14, RNU6-421P, ENSG00000250885, AP1S3, FLNB, THNSL2, TTC39B, ZNF239, NABP2, ENSG00000213204, CEBPA, RGS9, ZNF346, XPA, GRIN2D, SNX6, PCAT7, INCA1, HAUS7, DCUN1D1,
TRBV3-1, PHC3, COL5A3, TCF25, MRPS18C, ANKS1A, PUS1, FZD7, SIRT5, ENSG00000177337, ZNF569, BCOR, COL18A1, ZNF292, ENSG00000215156, AC118758.3, MOB2, EFNA5, GORASP2, TBP, TGIF1, TMEM278, DNAJB14, ENSG00000182912, ACVR2B,
MAFTRR, NUDCD2, ARAP1, ENSG00000253917, FBLN5, CCDC106, LNCMB1, LINC00662, ZNF835, GCHFR, GDNF, RAP2C-AS1, MIR4727, ENSG00000269680, AC134682.1, DNASE1L1, PPP2CB, LINC01504, LRPPRC, E2F1, CHST13, Z98752.4, YJU2B, BRIP1, IGLON5,
PANK2, MIR5587, ZNF790, MAMDC4, PSD4, BRMS1, RWDD2B, LOC124900264, BOLA3, ARHGEF1, TIPARP, GTF3C5, IL17RD, NT5C1B, SYPL1, ZCCHC17, NELFE, FBXL13, TCFL5, OMA1, UBE2Q2P6, RAB27B, ATP5ME, ST3GAL5, ADGRF3,
DVL3, PYCR2, AL591845.1, CDKN3, SOX11, USE1, ENSG00000283321, APCDD1, GPER1, GRK2, ARIH1, ITPR1-DT, RNU7-55P, RPL30P6, RBM4B, TGFA, LINC01260, LINC00570, AC244035.2, FICD, EEF1G, ANAPC2, PAQR9, NSUN4, NYAP1,
TTC23L, HSPE1, PLCB2, AL392086.1, FILIP1L, METTL5, MELTF, ENSG00000259635, SAP30L-AS1, RTN4IP1, MADCAM1, LOC400026, EFTUD2, RAB33B-AS1, INPP5F, PKD1P6, COMMD1, ENSG00000270604, SGCE, KLHDC8B, HOGA1, CTBS, AKAP7, ZNF691-DT, BNIP1,
GPRC5A, MMEL1, HPS3, LLGL2, KREMEN1, MVD, RNGTT, ENSG00000267986, SART3, AMDHD2, MXD1, PSPH, ENSG00000214646, MMP28, SNX17, ENSG00000116957, H3C8, PACC1, IQGAP3, ENSG00000246982, ANXA2R-AS1, PALMD, MIR4495, ENSG00000273004, ENSG00000186448,
GABBR1, LINC02130, GTF2IP4, SCARNA21, ENSG00000224786, HASPIN, BAG3, DOK7, LOC102723971, ERGIC3, TRIM47, DDX39A, ENSG00000255121, LOC124900312, RIOK1, UBXN2B, BEND7, MED20, ZNF302, TM4SF19-AS1, SNX10, AC023034.1, DSEL-AS1, AP005264.1, DUSP22,
ZNF280C, C6orf136, HLA-C, TMEM205, PLXNA2, ENSG00000224128, TMEM184A, PPP4C, FAM47E-STBD1, HK1, OR8D4, ENSG00000272662, ENSG00000283663, SNORD88C, MIR1271, AL020997.2, ZNF235, ACAT2, ATXN7L3B, EIF4G1, CD63, HMCN1, CACNA1B, MANSC1, CYP3A5,
BCAM, ENSG00000229766, NFKB2, PDE8B, SNORA16A, TSFM, STAT3, KDM5B, ACVR1, ZRANB3, GRHL3, C21orf91, CRYBG2, LINC01409, KHDC1, CAMLG, AC092811.1, YIPF7, KPTN, INA, SLC16A2, AL050403.2, AL596094.1, AC018926.2, PRRX2,
LNP1, TIGAR, ODAD3, ITPR1, H2AZ2-DT, KATNB1, MIR5695, GPR63, ROR1, FNDC5, RNF103-CHMP3, CTNNBIP1, UCN2, KBTBD8, ENSG00000279796, RNU6-965P, U3, SLC22A2, UBE2S, FAM86B2, ENSG00000163602, SLEAR, AP001469.2, HECW2, RBM10,
SRPX, SLC35G6, TPSG1, C17orf67, SSBP2, GNAO1-DT, RC3H1, STARD3NL, ZNF639, HSPA1B, ENSG00000267147, CD160, AL008638.3, ERBB3, TRIP6, RGL3, ENSG00000225386, RNVU1-19, STXBP6, DIPK1B, CCNK, HDDC2, RNA5SP374, PEBP1, TRMT10B,
HLCS-AS1, KCNS3, ENSG00000277881, RBM20, FAM131A, ENSG00000260281, MED25, CDK8, GATAD2B, ARPC5, AC004241.3, MRPS6, ENSG00000280186, LOC124902280, ENSG00000272195, CREM, BTK, NAA50, ARK2N, CLCN4, VEZT, CCNYL2, ASPHD2, ENSG00000260213, GALNT5,
FOCAD, GPR135, AVPR1A, LOC730098, DNAAF1, AP001094.2, AL137009.1, MIR219B, ABCA5, AC067930.1, IP6K2, NFYB, VWCE, PRICKLE1, KLK2, ENSG00000275625, ENSG00000283269, PIK3R1, RYK, CYSTM1, FLG-AS1, ARHGAP32, AL162231.2, AL365356.1, ENSG00000186301,
LINC02875, TTLL13, AL163974.1, SYCN, AC005005.3, RHOBTB2, COX6C, ENSG00000227775, DDX24, AC091544.2, TTC16, SAMD8, PWP1, RHEB, ENSG00000267322, KIF1B, LARP1, PRKG1-AS1, MCOLN2, FAM180B, RNU6-878P, RPL23AP82, RPL13AP2, AC134312.6, RNA5SP42,
PHPT1, ENSG00000248394, NSG2, ENSG00000227492, ST14, ENSG00000283590, FRG1, DPYSL2, ALDH2, RPL8P5, NIPAL1, LHX6, ZNF830, RPS10, AC009093.2, FLJ42393, ZNF562, BTG3-AS1, ATL1, MYOZ3, IP6K1, SNX19, NRG3, AARS2, SIVA1,
PSMG1, GDPD1, MYH9-DT, MTERF4, CD19, ENSG00000279326, DST, SIK3, NAA30, RABGAP1L-DT, ARAP3, ARHGAP19, MAML3, LRRC45, NSMF, MUC5B, DRG2, CTSV, SMAP1, AC023300.1, DONSON, LSP1, RSPH9, BPIFB4, LOC124904642,
CKAP2-DT, PTEN, LOC101928924, POLR1HASP, ATF6-DT, AC098850.2, LMLN, AP006621.4, GATB, IKZF3, USF1, BLTP3B, MKRN3, HERPUD1, SRGAP1, FST, HUWE1, CAPN3, DOC2A, ADAMTS6, FRS3, RTBDN, SERPINE2, TXNDC9, MCTS2,
SLC6A15, TBC1D3P6, ING4, MIR1827, PXN, EIF4B, AC006111.2, AC004520.1, RNA5SP174, SRGAP3-AS4, ENSG00000229862, TAFA4, ELOVL7, EOLA2-DT, AP001160.2, AC008761.1, ADO, ENSG00000174840, CNPY2, AC092118.2, TRPC4AP, LRRC8B, IKBKB, MATCAP2, ZNF570,
RPS19BP1, RPS4XP20, AC103591.3, CCL25, TILRLS, CNN1, FILIP1, HNRNPU, GRIP2, TMEM217, NMD3, ZC3H11A, ZMPSTE24, DDX51, TNFSF8, FZD10-AS1, LINC02961, SPEG, C1orf50, TACO1, BIVM, LINC03234, RASSF3-AS1, SIPA1, MATN2
